Foxc2 (forkhead box C2)
Mus musculus, TFLink, small-scale evidence

Targets (8):
- Gja4 (gap junction protein, alpha 4): inferred by curator [TRRUST]; PMID 21515254, 29087512
- Hand1 (heart and neural crest derivatives expressed 1): inferred by curator [TRRUST]; PMID 19170063, 29087512
- Hey2 (hairy/enhancer-of-split related with YRPW motif 2): inferred by curator [TRRUST]; PMID 29087512, 18545664
- Dll4 (delta like canonical Notch ligand 4): inferred by curator [TRRUST]; PMID 16678147, 29087512, 18545664
- Tbx1 (T-box 1): inferred by curator [TRRUST]; PMID 29087512, 12533514
- Cxcr4 (C-X-C motif chemokine receptor 4): inferred by curator [TRRUST]; PMID 18187037, 29087512
- Itgb3 (integrin beta 3): inferred by curator [TRRUST]; PMID 29087512, 18579532
- Litaf (LPS-induced TN factor): inferred by curator [TRRUST]; PMID 29087512, 12533514
